Organism: Homo sapiens
Source: ChEA3 tissue library, endocrine glands
Content: genes co-expressed with the factor in samples of this tissue

Co-expressed genes (300):
TMEM191A, FTCDNL1, RP11-403I13.9, RP11-553K23.2, TUBA3D, PFN1P4, BBOF1, CMTM2, MBL1P, RP11-885B4.2, RP11-508N22.9, PIK3R6, RP1-302G2.5, SORD2P, AC092835.2, ADGRG3, CATSPERZ, TUBA3C, ALG1L2, RP11-262H14.11, ABHD16A, RP11-204M4.2, TDH, RP11-250H24.2, AC073464.7,
MT1X, AC090958.5, RPL23AP87, IFITM4P, AC131097.4, AC010980.2, RPL23AP1, DEFB131A, MAL2, RP11-248C1.3, MIPEPP3, MT1DP, SLC30A5, RP11-23J9.7, RP11-322E11.6, CD99P1, RPS21P4, RP11-403F21.4, GUCY2C, RP11-249L12.1, RP11-392E22.5, BMS1P3, RP11-15B24.5, RP11-903H12.5, C1QTNF3-AMACR,
CFAP99, RNF2P1, RP11-382B18.5, RP11-141C7.2, KIZ, CYP4F25P, XXBAC-BPG32J3.20, RP11-73B2.6, ZNF512, BP-2171C21.2, CEP164P1, ANKRD62P1, RP11-451G4.2, DEFB109A, RP5-905H7.10, RP11-303G3.6, TPTE2P1, PPP1R2, RP11-369J21.13, RP1-172N19.1, NUPR2, RP11-403I13.4, ULK4P1, PARP4P3, RNY4P13,
GFOD3P, RP11-266K4.1, CXorf51B, CTD-2547E10.6, NBPF5P, RP11-23J9.6, PPP1R2B, AC007875.2, RP11-353N4.5, DEFB109D, RP5-937E21.8, ENPP7P1, TRBV27, AC010547.9, ADAM7, CCDC179, RP11-794P6.2, AC096579.13, CXorf49, CXorf49B, RPSAP41, RP11-84A14.6, UGT2B17, HSFY2, CALML3,
RP11-141C7.5, MRPL35P3, RP11-96L14.8, RP11-402G3.5, SLC25A24P1, CCPG1, CAPN3, DDN, CTD-2313N18.7, TEX21P, OR6E1P, C16orf82, BMS1P21, RP11-322N21.2, ENPP7P4, ZNF705A, DEFB109B, RP11-402G3.3, SSPN, RP3-465N24.5, TRGV2, ACSM5P1, FAM236A, H3-4, GOLGA8M,
SAA2-SAA4, ZNF337, XX-FW81066F1.2, RP11-343C2.7, PGBD4P3, CTD-2134P3.2, C5orf67, IFNG, RP11-551L14.8, RP11-495P10.10, KRT89P, STAC3, HCG27, ATE1OSP, TTC36, SYNM, GLUD1P2, RNASE11, ZNF705EP, CH17-478G19.2, PCBP2, GREP1, ACOT6, ENPP7P3, MRLN,
PPP1R2P1, SPINK7, TP53TG3, PRB3, RP11-119D9.4, MYLK4, PRSS51, CTD-2285G11.1, CLDN34, TSSK1B, OR2C3, RP11-403P17.5, CD96, OFD1P6Y, ZNF518A, SULT1A3, RRN3P2, OR10R2, CALHM6, KLRA1P, RP11-1223D19.1, LY6L, PPP1R2P2, SCAMP1, PFN1P6,
RP11-206L10.8, RP11-702H23.2, TEX12, ZBTB32, C16orf46, RP11-815J4.6, KIAA0040, COCH, ALX3, CDR1, RP11-423H2.1, ANTXRL, RNASE4, RP11-1223D19.2, AC098826.5, RP11-368M16.7, H3P4, RP11-645C24.4, ANKRD18DP, MICE, ADAM5, DPYS, PRM2, AC213203.1, MED28P7,
BMS1P7, RP11-123K3.4, AC009120.3, RP11-131M6.1, CLEC12B, TRGV3, TPTE2P5, CDIPTOSP, OR10AB1P, OR10R3P, RP11-214K3.25, TRPC5OS, RP11-506K19.1, RP4-777O23.3, RP11-236F9.2, HMGB1P35, TMED11P, MEI4, AL450992.6, CH17-472G23.1, LILRA3, NUDT3, REP15, RP11-746M1.2, MCHR2,
BMS1P4, RP11-213G2.1, ANTXRLP1, AC005779.2, MMP12, RP11-295P9.13, RP11-55J15.2, RPSAP65, NBPF4, IL21, KCNJ10, SMURF2P1, RP11-104H15.12, MRPS31P4, ATXN3L, RP11-50E11.2, RP11-146B14.1, SUGT1P3, MRPL36, FRG2KP, ZCCHC18, MGAM2, CST13P, SPEM1, IGHE,
LA16C-306E5.2, ST7, RBMY1A1, GS1-259H13.13, IFT70A, UCHL3, HAPSTR1, CCDC180, PFN1P3, CTB-161M19.2, PDZK1P1, RPL23AP51, TMEM191B, AP005242.1, TTC4P1, LDC1P, GLUD1P3, SUGT1, FXYD6-FXYD2, RP11-157L3.6, AC007272.3, RP11-419C5.2, OR2A9P, AC018804.6, TMEM202,
C1QTNF9B, PLGLB2, CDK3, DES, RP11-611O2.3, RP11-407P15.1, DNAJB8, PGA4, RP11-392E22.9, KCNN3, KLHL31, PRM1, CFAP47, GS1-600G8.4, RP11-27I1.4, RP11-100G15.10, LMAN1L, IDI2, RBBP4P2, CTD-2666L21.1, RNASE2, XXBAC-BPG181B23.6, RP11-77K12.5, VPS11, RP6-24A23.6

Transcription factor: MYCN (MYCN proto-oncogene, bHLH transcription factor)
